Organism: Canis lupus familiaris
Source: Gene Ontology annotations
Aspect: cellular component
Evidence codes: IEA electronic annotation

Genes annotated directly (1):
- SERPINA5 (serpin family A member 5): part of, IEA

GO term: protein C inhibitor-coagulation factor XI complex
A heterodimeric protein complex that contains protein C inhibitor (SERPINA5) and coagulation factor XI (F11); formation of the complex inhibits the serine protease activity of coagulation factor XI.
Identifier: GO:0097183
Synonyms: PCI-coagulation factor XI complex; plasma serine protease inhibitor-coagulation factor XI complex; protein C inhibitor-F11 complex; serpin A5-coagulation factor XI complex; SERPINA5-coagulation factor XI complex
Parent terms: is a serine protease inhibitor complex
